ELK1
Homo sapiens, Harmonizome dataset JASPAR Predicted Human Transcription Factor Targets 2025

ELK1, member of ETS oncogene family. This gene is a member of the Ets family of transcription factors and of the ternary complex factor (TCF) subfamily. Proteins of the TCF subfamily form a ternary complex by binding to the the serum response factor and the serum response element in the promoter of the c-fos proto-oncogene. The protein encoded by this gene is a nuclear target for the ras-raf-MAPK signaling cascade. This gene produces multiple isoforms by using alternative translational start codons and by alternative splicing. Related pseudogenes have been identified on chromosomes 7 and 14. [provided by RefSeq, Mar 2012] (NCBI Entrez Gene Database, 2002)

Link: https://ncbi.nlm.nih.gov/gene/131096
Set type: transcription factor
Association: target gene-transcription factor associations predicted using known transcription factor binding site motifs
Measurement: association by computational motif search

Genes (1674):
H4C15, SLC39A13-AS1, ISY1-RAB43, H3C7, CT45A8, ZNF101, PPAN-P2RY11, TOMM6, CT45A7, ZNF646, ZNF668, FRS3, SPATA17, POTEB3, R3HDM4, ZNF514, CT45A10, POLG2, LINC02762, MRPS34, PRDX5, CHCHD2, EAF1, ANKRD37, TXN2,
VAMP7, PHB2, EMG1, IPPK, ZNF557, MBD3L3, FTHL17, ELOF1, UTP3, KLHL34, MED12, SH3BGRL, CNBD2, TMEM258, FEN1, DPM1, MOCS3, MYBL1, NOTCH2NLB, RPS20, CD99, PCDH12, SLC38A1, TMEM107, FAM110A,
NDUFA2, DDOST, TRMT112, ARPC4-TTLL3, COX10, SOWAHC, SEPTIN10, SPNS1, SMIM26, TTF1, ZNF384, UGGT1, RSL24D1, OXLD1, CCDC137, ISG20L2, ANKRD42, TMEM69, CD2BP2, GEMIN8, MORN1, SOCS4, DDHD1, OGFOD1, SNX14,
STK36, SND1, AURKAIP1, E2F4, MAGOHB, GPX1, SLC25A21, MRPL30, BNIP2, DYNLRB2, SPATA2, CST11, KCNMB3, PROC, BORCS8, TCEANC, SMUG1, ZNF564, MRPL20, FADS2, SNX7, ZNF334, EIF1AD, NBPF10, TIMM23,
STEAP4, TRAPPC14, MOCOS, SFSWAP, CCPG1, PIERCE2, VPS72, SLC24A1, INTS14, LCA5L, ZNF669, OSBPL6, ATP13A4, PCBP4, SLC1A4, PMPCA, ENTR1, ZNF341, ZMAT3, PLD3, AKAP9, ADAT1, USF1, PLEKHG2, ARHGEF12,
MARK2, FAM174C, LDLR, BIN3, CCDC30, IRF6, DDX53, TOR1AIP2, UTP18, VTI1A, QSER1, TTR, POC1A, PANK3, MFSD6L, SLC48A1, STAMBP, CTSZ, FIBCD1, NHSL1, HPS5, HADHA, SLC25A18, COX7A1, ZNF212,
MECP2, PITRM1, PRR20E, AKAP17A, FAM32A, PPIL3, FKBP2, GRPEL2, APPL2, XRCC4, TMEM167A, UMAD1, MDH2, PDAP1, ZFP3, RTF2, TADA3, SF3A3, LMNB2, CDC27, TM9SF3, PRKAB1, PARS2, TAF1A, MTRF1L,
TAF1C, PEX2, DDX27, UBL4A, WDR1, FKBP15, SLC31A1, COX5B, CA13, RBIS, HSPBP1, DCTN5, PALB2, DPP9, EIF4ENIF1, HSPA4, ALG10B, WDR24, PIGF, PRRG2, COX17, TMEM230, HOMER2, RAMAC, UNC45A,
MORC3, UQCRQ, SLFN12, TRAF7, DAXX, ALKBH3, COPS7A, PEF1, PSME2, VIPAS39, SRRM2, PLCXD1, TPD52L2, KCNG4, RBM28, SUPT7L, SNRPA1, ZDHHC4, MRPS18C, CAPZA1, BLZF1, SMIM15, NLRP3, MSH3, DHFR,
HTRA2, IRAK1BP1, RNF25, ZBED8L, GATAD1, PSMD13, SIRT3, POLR1B, NOP53, TBP, TMEM11, FMR1NB, ZDHHC7, CYB561A3, GTPBP4, ACTA2, ZNF518A, ADIPOR1, LYSMD1, CEP95, WDR90, PRR14, KLF18, NAA60, AP3S1,
ATG12, SLC75A1, NGDN, MAGEB6, TMED3, ELAC2, RPL29, SNRPD2, YDJC, TEX13C, SKAP1, SENP1, MEF2B, BORCS8-MEF2B, DPEP2, ARPIN-AP3S2, MTMR14, ASMT, STIL, DHX38, PSMD7, EMC7, PGBD4, POTEF, TRIP10,
LPXN, MRPL17, U2AF1, PCDHA4, ARL10, FAM163A, METTL17, OSR2, KIF14, CDK13, ZNF528, FBXO38, PSMC6, CAMKMT, KRABD2, BCL11A, PTPRE, DLL1, ZC3H18, DDX49, MOGAT2, NHLRC1, RBM17, PET100, FOXL2NB,
FOXL2, PPIP5K2, GIN1, UVRAG, NICN1, RANBP3, CSNK1G1, POTEC, SUCLG2, CFAP73, PLA2G10, TEX10, IFT54, VPS4B, JKAMP, L3HYPDH, TIMM23B, RPS19BP1, ZDHHC14, USH1C, GOLGA3, PARP1, ZNF284, PDE8B, POTEG,
TMEM116, PRAME, SAXO2, EFL1, CCDC18, COQ4, TRUB2, DGUOK, HORMAD1, SEC22B, P4HA1, MTR, MCC, H2BC4, LEO1, ZKSCAN2, POLR1D, ZNF45, FAM221A, ACTR2, DCPS, OSER1, COPS3, ADO, RASA3,
SEZ6L, BBIP1, NR4A2, PNMA5, NOL10, ROBO3, CARD16, WDR83, TPM4, CDK17, FCMR, ESYT2, SLC35E1, AGER, ING1, ZNF169, NOP16, VCP, HSD17B14, SH3BP5L, ERAP1, IL27, TMEM74B, FAAP100, VGLL2,
ADGRF3, LRRC75A, NTAN1, ATP2B4, FOXRED1, SRPRA, PTCHD3, ZNF775, RPRD1A, CYREN, MINDY4B, GOLGA2, TSLIG1, RBBP4, TRIM15, ZNF865, SEPTIN7, PUS7L, SLC25A38, MUS81, GCC1, ZNF148, SART3, ABHD8, FANCD2OS,
PHF7, KCNH8, BCCIP, TRMT2A, FAM90A10, STK31, FGF20, PPIB, KRTAP26-1, ITGA7, CCM2, MED14, RNF31, PRKD3, TTC33, CSE1L, FBXO21, ADAMTS7, YAP1, YWHAZ, KRABD5, MVP, HDAC11, ATP5PF, TNFRSF1A,
MACIR, ARL4C, GCA, C1QTNF5, H2AC11, SLC49A3, CDKL5, GYPE, APPBP2, PDE8A, ZNF562, YARS2, CXCL16, SNAI3, SMCR8, CALHM1, PPP1R35, MMAB, RPL32, FAM149B1, RIC3, ADAM29, SH3RF1, ZNF133, ENTREP1,
EIF4A1, COL22A1, MBTD1, ROM1, GLYAT, C2CD4A, MFGE8, OSTC, ZP2, GLRA3, TMEM225, PLEKHD1, S100A13, TACR2, SS18L2, SOCS3, ZEB1, ISL2, CORIN, ACSL4, KRT85, HAVCR2, ITK, PRKCSH, EPHA2,
GOLT1B, RECQL, KANSL2, CT45A5, CARD10, MPHOSPH9, BCL7C, GRIK5, MLLT11, PLEKHG7, TTF2, EIF3K, MAP4K1, NAIP, SRGAP2, KRABD1, UBA6, ZNF641, CREB1, NHP2, B4GALT5, CDH4, NTRK2, SHMT1, PSD4,
PPP1R12C, GABBR1, IL37, USP37, CNOT9, LGALS12, ZNF213, DNAJC5, LGMN, PCDHGA4, SLTM, PDHA1, KRT8, PCDH20, FBXO24, CPAMD8, EIF5B, NDUFA12, ARL16, ZNF260, PIGS, PRKCA, INHA, RAB32, LY75-CD302,
ASPHD2, OR56A5, MRPL55, ICAM3, TMPRSS13, IL7, GPR39, MALL, GALNT15, UFM1, MINDY3, THAP10, DMAP1, MPZL3, VPS52, RPS18, TAF1L, ERBB2, ZNHIT1, STYXL1, DHPS, NSUN3, DHFR2, DGKA, ARIH2,
OGFOD2, ZNF787, TMEM161B, MPLKIP, SLC25A32, PRR3, PPP1R15B, ADPRS, H2BC12, EXOC5, BOD1L1, PYCR2, IL5, NXT2, CZIB, PNPLA4, DDX56, CFAP298, CFAP298-TCP10L, TNPO3, UBXN2B, MUL1, ITGB1BP1, EDRF1, SUPT20HL2,
PAFAH1B2, TSNAX, NSUN6, ARL5B, ATXN2, ATP5PD, OSGEPL1, NIF3L1, GZF1, CYB561, SLC34A1, GOSR2, COG3, AVL9, SLC26A11, FBXO3, SNF8, PPP4R4, ZNF653, ZNF12, SENP7, GTF3C2, HIPK1, ZNF596, CLCN6,
MTHFR, MED18, PIK3C3, ANGPTL6, NUDT21, MKRN3, HELQ, NSUN5, FKBP1A, ASB6, ZNF581, ZNF580, CARS1, SDF2, INO80B, FAM228B, SF3B6, POM121C, GDF9, ARID2, ACAA1, ANXA4, LIPT2-AS1, UFD1, ODAD3,
NMBR, VTA1, DIABLO, PDCD11, ATP5MK, CPT2, MRPL40, ZFP92, AUP1, ULK4, NUDT1, MRM2, PTER, SNRPD3, GUCD1, PSEN1, PPP4C, TOE1, SNRPG, RPS14, ZNF414, IL20RA, PAQR9, MRPL54, SYF2,
ZNF124, NFS1, ROMO1, AP1S2, TRAPPC10, HCAR3, UBE2N, PRKAG2, RPP21, NCBP1, SERPINA9, GTF2A2, RTL8A, CENATAC, HEATR5B, DTD1, HARS1, THAP7, MAP3K13, UNC50, COA5, IMPA1, NAA10, ARHGAP4, ICE2,
PCDHGB2, CPSF7, SDHAF2, RMP64, VPS25, SCFD2, ARHGAP42, POC1B-GALNT4, PLXNB1, NECAP2, STEEP1, RFNG, OST4, GPBP1L1, ZFHX2, CFAP61, AKT1S1, TBC1D15, CPT1B, GATD3, TRIM21, SLC38A10, PARK7, UBP1, CDCA8,
AIRIM, SLC10A3, POP5, ATP7A, PGK1, DEPDC1B, ST6GALNAC4, DNAJC19, IMMT, N4BP2, IMPDH1, METTL25B, EIF3J, THADA, IL17RA, MTERF4, ZCCHC9, STK4, CCDC122, NME7, NOC3L, BUD31, TEX22, TXNL4B, TRMT6,
SMG5, GAL3ST1, SF3A2, LRRN1, HOXB7, ZNF768, MEIS2, NAGPA, RNF103-CHMP3, REXO4, ZFP91, NUP54, GPATCH11, CEACAM18, GFM1, WBP4, FBXO8, KNOP1, FBXO22, SCRN3, CIRSR, MYCBP, MIER1, DNAI4, RPL13A,
MRPL23, KLRG1, POLR2D, HELB, RBL1, ATAD2, RBM19, BMPR2, BZW2, MRPS23, GOLPH3, ZNF483, PRSS50, EOLA2, ZCRB1, MAPKAP1, SLC2A1, CCDC171, POLDIP3, SPTLC2, ZNF83, ADPRM, RPS4Y1, RAB3GAP2, MLYCD,
VPS16, MRGPRG, DNAJC28, ASPSCR1, SYCP2, ALKBH8, YTHDF3, MFSD6, CBX8, ZNF496, BLM, ZNF324, FAM24B, GPR63, HDDC2, MAN2C1, XAB2, SETX, YKT6, PFKM, YIPF3, BORA, MZT1, ANKHD1, MRPL24,
CNOT10, UQCC4, SHCBP1, RAB18, MCL1, MRPL13, MTBP, CCDC97, INTS6, SERPINA2, DZIP3, CIP2A, TATDN1, ZNF136, UXT, SMIM44, ZNF417, NUP43, SMURF2, FOXN2, EN1, HSPB8, ATP6V0A2, TFB1M, TUBGCP5,
TRIO, FBXO32, BBLN, TMUB2, ATP5F1B, SERPINI2, TXLNA, STIM2, TAF2, NUDT5, CDC123, MRPL53, PHF21B, ZBTB6, CGN, CC2D1A, BRME1, IFNA13, NUP50, IER3IP1, TNRC6C, KIAA2013, NQO1, RCOR2, HCCS,
SLCO1B1, TMED5, SPATA1, CAMTA1, ZBTB3, OLFML2A, SLC35D3, PDPK1, RPS6KC1, DENND4B, OR9K2, SIRT5, PREPL, CABYR, NEDD9, TUBGCP6, GRK5, MRPL33, TM6SF1, ZNF335, GTF3C3, INTS4, ADCY5, MLKL, CCDC136,
MTG1, CCZ1B, TPGS1, TFIP11, RNF123, TBC1D10A, TMEM35B, POGK, MB21D2, MBD4, MLXIPL, MYH7B, PRNP, CCT2, ETFB, CDKN2AIP, NPAS3, FBXO48, APLF, RAB5A, EFHB, COMMD8, MBOAT7, NOL6, GSTZ1,
POMT2, PRSS56, TOR3A, PIP4K2B, SNX19, TCF23, CTDP1, MED6, HPDL, MISP3, KIF5C, PARPBP, NUP37, CHEK2, FBXL15, SLC20A2, CHID1, DET1, RCL1, RFC2, CSNK2A2, ADORA2B, PRP4K, PXMP4, CIMAP1D,
ANKRD44, ATF6B, RBMY1F, RBMY1E, RBMY1D, NDUFA1, RNF113A, WASHC3, RFC4, SMOX, YTHDC2, SACK1G, RNASEH2C, ACOT13, TDP2, PSMB5, DACH2, FBXO44, GABPB1, AKAP8, STARD3, RASGEF1C, GTPBP8, TCTA, PIGB,
CTBP1, SPAST, FBXO33, CTAG1B, DEK, PLIN4, TMEM175, GAK, GAPVD1, MTMR9, CCDC40, METTL5, SPATA6, RFPL3, CLTRN, RAX, RABL3, MYO9B, HAUS8, ISYNA1, ACAD8, ABCB6, DEPDC4, PRDX2, PON3,
LIAS, RPL9, OTUD1, TTC31, UBE2Z, ITPKB, GPATCH2, POTEI, PMEPA1, MED26, FEM1C, GRID2IP, IZUMO2, DMWD, ADAM17, STAU1, UCK1, HNRNPA1L3, BRD9, CRYGB, TRIP13, SEC31A, FAM120AOS, CDK5RAP1, NCK2,
CNOT7, GTF2A1, TSPAN9, GSKIP, ATG2B, HPS3, CD207, GAS2, FANCF, OR5V1, LRP10, AP1G1, ZNF227, TOMM40, AKR1B10, H3C13, TTC23, SLC22A3, LILRB4, CYB5A, REPS1, TAX1BP1, RPS3A, LZTR1, POTEB,
ZIC1, FIZ1, ARMC12, ACP7, ZZEF1, TONSL, REC114, METTL24, DUSP6, TMEM126A, DUXB, AP1G2, FTCDNL1, PDCD7, SPATA25, STXBP2, ASCL1, ITGAV, SLIT3, FCRL1, DEPTOR, AP3M1, AK1, KCNA10, VRTN,
ABCD4, LPL, MMP12, SNRPA, MINDY4, TREML2, CDK20, CDC25B, CENPB, DLEC1, PCBP1, ZNF627, TMEM222, SETD2, VHLL, NACC2, STPG2, ETS2, CARD6, INCENP, HCAR2, CNOT2, ZNF419, IL36R, COPA,
NDUFB1, HIGD2A, DAAM1, NCSTN, RABL6, TCP11L2, RB1, LRIG3, FKBP4, PDPR, DMBX1, KLHL11, CPHXL, PTGR3, KANSL1L, NPEPPS, MAGEL2, PGGT1B, HIGD2B, BBS4, WDHD1, PHKA2, ADSS1, SLC12A2, POLR1A,
MOSPD3, TNFRSF18, SLC35F6, CENPA, SRP68, SEC14L3, BNC1, ZNF597, EXD3, NOXA1, HERC2, MANEA, KCTD13, ENO3, ZFP36L2, GNPDA1, COL4A6, ARSJ, MYO10, MGAT5, GSTA4, DUSP12, BAG4, LSM1, TUT7,
ZNF436, ANKRD17, CIDEA, DEDD, RAPGEF5, SSU72L6, YJU2, OPHN1, REPIN1, TP53INP1, KRT2, ZNF154, SLC25A44, PCP4L1, EPHA1, NAXD, TRIM29, GPATCH4, SUGT1, MOAP1, LYSET, PIK3CB, TIMM10, EIF3G, UHRF2,
TMEM128, RGS7, MARCHF11, NOL4L, FAM90A19, CTDNEP1, HSD11B2, SERPINI1, PDCD10, VCPKMT, DHRS3, SCGB1A1, CCNYL1, PTPN12, CARNMT1, ZFAND4, TACO1, B3GAT3, OR5H1, AGFG2, SIPA1L3, H2AX, LIF, FBXW2, RFPL4B,
GOT1L1, CASP4, KATNB1, MYO18A, KRT12, ATP13A1, SMPDL3A, DDB2, GPR6, MLLT1, NUDT4, ZNF616, LRP3, NOLC1, NPBWR2, TIPRL, ACKR2, HIGD1A, PSME4, OR4F17, EMC6, TAX1BP3, KHDC1, PTK2, SH3BP1,
CPEB1, ZNF2, EOGT, TAF11L7, TAF11L6, TAF11L3, TAF11L4, DUSP19, IARS2, RRP15, DHX36, HMMR, TMEM80, NUDCD2, GPR152, CABP4, NHEJ1, PCNP, OR52A1, SRSF2, FBXO31, STARD3NL, SFR1, SZT2, MED8,
ARHGAP30, THOC2, HEXIM1, NME6, DDX39B, TF, R3HCC1L, FMNL2, DPPA2, ZBTB49, LGALS7B, ZNF841, ZNF432, CLTC, CC2D1B, ANKH, ADAMTS17, KIR3DL1, PHRF1, OR4N2, PLK4, PTP4A2, NBPF14, FBXO41, MMRN2,
FUCA1, ERGIC2, HS3ST4, HSPA13, ANG, TYW3, PKP2, ATP6V0B, TMEM253, RAET1E, PLCD1, EIF4A3, CNOT4, NR5A1, SORCS1, GSPT2, PSMB8, TRIM49D2, PLEKHG6, PPARG, MPG, TYW5, SLC1A5, IGF2BP2, EFCC1,
TRIQK, ZNF354A, PPIC, THBD, CDYL, AREG, SLC26A6, MCUR1, HFM1, RDM1, NAV1, USP51, SIX2, CRAMP1, MITD1, ENO4, ADCY8, ZNF57, RAB6A, ZNF208, CCDC82, JRKL, EML3, SERTAD3, RPL6,
ADORA3, CCT4, AKR7L, SYPL1, CES2, CIAO2B, ARHGAP11B, ARHGAP11A-SCG5, MAN2B1, UBE2A, ADAP2, TEFM, CCDC83, TRIB1, SERF2, RBMXL3, USP4, TGFBR1, PTBP3, KRT3, ATAD3A, ZC3H4, CCNE1, APEX2, SAMD8,
FBXL17, AVEN, SLC4A7, DNAAF2, CARMIL1, TOP1, TYRO3, VWA5A, ILDR1, HASPIN, IL13RA2, RAB29, SDE2, ZNF347, LRRC38, RGPD5, ACTR1B, POFUT3, RPUSD3, SOWAHB, TIAL1, CARD9, ADAMTSL3, UBE2L6, AMMECR1L,
FANCM, THUMPD3, LBHD2, KXD1, TLR1, TLR6, EEF1D, ZNF462, ACTN1, ABHD15, CPQ, COL25A1, NUDT13, SLC35F5, ADAM23, CTDSP1, ZNF70, ASXL1, COX7C, CEP131, TTC39A, MMADHC, CLN3, DAZAP2, NME5,
SERAC1, TMED9, CPNE4, STAG2, ANKUB1, TPPP2, AARSD1, UBE2T, MSX1, SCN4A, LSM10, ZC2HC1A, PTGES3, ARMCX2, SERPINB1, IKBKE, GPR87, CDKL4, KRTAP4-3, HECTD1, ZNRD2, FBXL19, IL2RA, NOD1, PTPN3,
PALM2AKAP2, OR6C2, HAO2, SUCLG1, NPDC1, SRF, TPBGL, SLC16A3, MFF, IGBP1, QKI, KLF11, MCPH1, PANO1, TTLL9, DUSP15, SP9, GTF2H1, VPREB3, TOP3A, DCLRE1B, SYNGAP1, MYH11, MOSPD1, PCDHGB5,
ZNG1B, MAPRE2, GTF2IRD2B, UROS, LRP2, TAAR5, PABPN1, NFIB, CLOCK, GIGYF2, TRAF4, CDADC1, ZBED3, ACTRT2, CALHM6, GMFB, MORN3, TBCCD1, NXF1, RGL4, ENG, ZNF571, RMC1, PAM16, TMEM121,
P2RX5, TEX13B, EDDM3A, BRWD3, ADAT3, SCAMP4, MIPEP, SIM2, LENEP, HPSE2, MANBA, PGM2L1, TUT4, GET3, INO80C, CAMK2B, SASH1, MUSK, GJB7, DUSP18, CRYL1, TPTE2, SPMIP11, NUDT3, DEPDC7,
PRPF8, DNAJB12, FTCD, TBCB, GPR37, HARBI1, FNBP1L, ZFAND6, ZSCAN30, PIGU, OTULINL, HSPBAP1, YPEL5, TMEM235, DBNDD2, CCDC69, CDC50A, VPS13D, BRIP1, SGK3, F2R, SHISA4, USP6NL, BFSP1, DSTN,
AGA-DT, UFSP2, CFAP96, GOLGA6L10, ZNF160, RANBP1, CFAP251, CR1, ELOVL5, SYN3, IFIT2, FAM90A1, SULT1C4, LAPTM4A, TMEM276, ALG9, ETNK1, PPIL1, FYCO1, ASXL2, GPS1, FBXO2, ZNF14, KRTAP20-3, BARD1,
OAZ1, JSRP1, SLC25A2, NEDD4L, MAU2, ATP5F1E, LIN7C, MARK1, PLD4, MED27, PICALM, ELOB, CCNA1, PGP, MCM10, CIMIP4, DCAF4L2, NXNL2, PEDS1, FRMD4A, SLC25A34, ITGB3BP, TUBG1, BOLA1, H2AC21,
ARPC5L, RPL35, JPH4, TSPY10, GK, DNAJB11, BICDL1, SIGLEC1, PKD2L1, UQCRB, TOP2A, STK24, FAM47E-STBD1, ITGAE, PIMREG, ATXN7L3B, TCEA1, MLIP, CCNI, ZNF7, NR2C1, GPR180, FABP7, RFX4, GPR34,
MBTPS2, TMC6, RNF7, PDZD2, ESF1, CCDC14, GJD4, HMHB1, LAG3, RAB1A, RFT1, FGD2, HGS, LRRC73, GRAMD1A, ARPP19, SAMD3, TMEM200A, FGG, SF3B4, SNX6, SLPI, NSMCE3, ZNF679, TCEAL1,
CWF19L2, FILIP1, CECR2, PIWIL2, RER1, ZNF541, SACK1A, TARBP2, SLC26A8, C1QBP, CARMIL3, ANKRD35, UNC5D, CAPN13, SUB1, CEACAM21, GOSR1, FAM53C, AGGF1, CYP4B1, IL17RD, CH25H, RIMKLA, IVL, COMMD3-BMI1,
LPP, OR2AE1, CCNT2, SPATC1, LDHD, PTH2R, BUB1B-PAK6, HJV, HNRNPH2, SEMA6D, EFHC1, PAQR8, CXCR2, XPC, LSM3, PGAP1, SRBD1, RHOT2, TIGD1, EIF4E2, EXOSC4, CHERP, RABGEF1, TMEM186, NOM1,
B9D1, MDM4, SLC35H1, MTG2, SUDS3, NFX1, UBXN6, TAF1D, MED17, ERMARD, ERVK3-1, DYNLT2, CPSF3, TP53, ARHGEF3, COA6, DMTF1, KTI12, ZNF132, SLC33A2, ZNF837, GGA1, ZNF256, PHLDB3
